# AZD-1080

Organism: Homo sapiens
Source: DGIdb

Targets (17):
- CAMK2A (calcium/calmodulin dependent protein kinase II alpha): DTC
- CAMK2G (calcium/calmodulin dependent protein kinase II gamma): DTC
- CDK1 (cyclin dependent kinase 1): DTC
- CDK2 (cyclin dependent kinase 2): DTC
- CDK5 (cyclin dependent kinase 5): DTC
- CDK7 (cyclin dependent kinase 7): DTC
- CLK4 (CDC like kinase 4): DTC
- DYRK1B (dual specificity tyrosine phosphorylation regulated kinase 1B): DTC
- DYRK3 (dual specificity tyrosine phosphorylation regulated kinase 3): DTC
- GSK3A (glycogen synthase kinase 3 alpha): inhibitor; ChEMBL
- GSK3B (glycogen synthase kinase 3 beta): inhibitor; ChEMBL, DTC
- MARK2 (microtubule affinity regulating kinase 2): DTC
- MINK1 (misshapen like kinase 1): DTC
- PIM3 (Pim-3 proto-oncogene, serine/threonine kinase): DTC
- PRKD2 (protein kinase D2): DTC
- SGK2 (serum/glucocorticoid regulated kinase 2): DTC
- STK17A (serine/threonine kinase 17a): DTC
